# GOBP_TOLL_LIKE_RECEPTOR_SIGNALING_PATHWAY

Organism: Mus musculus
Source: MSigDB 2026.2.Mm, GO biological process

toll-like receptor signaling pathway

Members (90):
Smpdl3b, Ticam1, Tasl, Tnip1, Otud4, Bcl10, Pdpk1, Traf3, Tyro3, Hspd1, Smurf1, Fosl1, Pik3ap1, Mapkapk2, Cd274, Trim3, Ptgs2os, Gfi1, Lrrfip2, Rela, Ddx39a, App, Tlr8, Sarm1, Lrrc19,
Prkce, Tlr4, Tlr9, Scimp, Ccdc134, Akt1, Esr1, Plcg2, Ranbp2, Gpr108, Ticam2, Arrb2, S100a9, Irak3, Nlrp6, Cactin, Lrch4, Irf1, Tlr7, Cd300a, Gm6377, Tlr11, Irf3, Tlr3, Tlr12,
Unc93b1, Reg3g, Tgfb1, Nfkbiz, Smad6, Irf7, Tlr2, Hsp90b1, Tlr5, Tifab, Myd88, Tlr6, Irf4, Lrrc14, Fam118b, Ap3b1, Ikbip, Trim30a, Rnf115, Cd300lf, Rab11fip2, Nfkbil1, Ywhae, Lgr4, Gps2,
Rps6ka3, Gdi1, Mapkapk3, Cmtm7, Cd36, Smurf2, S100a8, Tlr13, Ly96, Tnip3, Tlr1, Mfhas1, Gm12610, Tirap, Cd86

Exact source: GO:0002224
